GO term: negative regulation of nuclear-transcribed mRNA catabolic process, nonsense-mediated decay
Species: Homo sapiens
Database: Gene Ontology annotations
Description: Any process that stops, prevents or reduces the frequency, rate or extent of nuclear-transcribed mRNA catabolic process, nonsense-mediated decay.
Identifier: GO:2000623
Synonyms: negative regulation of mRNA breakdown, nonsense-mediated decay; negative regulation of mRNA catabolic process, nonsense-mediated; negative regulation of mRNA catabolism, nonsense-mediated; negative regulation of mRNA degradation, nonsense-mediated decay; negative regulation of nonsense-mediated mRNA decay; negative regulation of nuclear mRNA catabolic process, nonsense-mediated decay
Parent terms: is a negative regulation of mRNA catabolic process; is a regulation of nuclear-transcribed mRNA catabolic process, nonsense-mediated decay
Regulates: negatively regulates nuclear-transcribed mRNA catabolic process, nonsense-mediated decay
Aspect: biological process
Evidence codes: IDA direct assay; IEA electronic annotation; IMP mutant phenotype; IPI physical interaction; NAS non-traceable author statement

Genes annotated directly (10):
- A1CF (APOBEC1 complementation factor): involved in, IDA PMID:12881431
- APOBEC1 (apolipoprotein B mRNA editing enzyme catalytic subunit 1): involved in, IDA PMID:12881431
- DHX34 (DExH-box helicase 34): involved in, IMP (has input UPF1) PMID:23828042
- HNRNPAB (heterogeneous nuclear ribonucleoprotein A/B): involved in, IDA PMID:12881431
- NBAS (NBAS subunit of NRZ tethering complex): involved in, IMP (has input UPF1) PMID:23828042
- PABPC1 (poly(A) binding protein cytoplasmic 1): involved in, IDA PMID:18447585
- SYNCRIP (synaptotagmin binding cytoplasmic RNA interacting protein): involved in, IDA PMID:12881431
- UPF1 (UPF1 RNA helicase and ATPase): involved in, NAS PMID:31131562
- UPF2 (UPF2 regulator of nonsense mediated mRNA decay): involved in, NAS PMID:31131562
- UPF3A (UPF3A regulator of nonsense mediated mRNA decay): involved in, IPI with UPF2 PMID:27040500; NAS PMID:31131562; IEA

Complexes and other annotated entities (2):
- C-to-U editosome complex: involved in, IDA PMID:12881431
- UPF core mRNA surveillance complex, UPF3A variant: involved in, NAS PMID:31131562
